Transcription factor: ZNF324 (zinc finger protein 324)
Species: Homo sapiens
Database: ChEA3 tissue library, skin
Content: genes co-expressed with the factor in samples of this tissue

Co-expressed genes (300):
RP11-262H14.5 MZF1 FAM186B PHB2 PES1P1 ALK PMPCAP1 TMPRSS5 MYH13 AC073091.2 NBPF5P OR10D3 PCDHA3 MYH4 RP11-299H22.3 PCDHA8 RP11-335E8.1 RP11-601H16.1 OR8G2P OR51I1 SRSF1P1 SUCLA2P2 CTD-2269E23.3 OR8G1 OR52D1
EIF3FP1 PCDHA2 RP11-467M13.3 GLI4 GS1-600G8.4 OR8D1 OR51B8P OR51B3P OR6L2P ATXN3L MED15P1 OR51Q1 RP11-42L13.3 CARS2 MED15P7 OR51M1 OR51B2 MYH1 AKAP8P1 RPP40P1 OR8D2 ATP13A1 OR51B6 BRD9 DCAF8
RP11-536C10.10 AC000374.1 SLC26A1 BAGE2 OR8B8 NFYAP1 TPTE PCDHA7 NTN3 OR51I2 SYTL5 CTD-2269E23.2 AC104389.31 RYR2 AC009310.1 POTEG MELTF RP11-275A14.1 RP11-419C19.3 ZBTB32 POTEE RP13-492C18.2 OR8X1P SLC26A2 UBR4
OR8B4 OR8B2 SMG5 RP11-697E23.1 WASH5P RP11-419C19.1 SPATA31C2 OR51J1 OR8A2P OR8G3 OR8B10P OR8C1P POTEI SLC16A6P1 DUXAP9 RP11-702C7.1 RELT SOX5 PHF2P2 CCDC144NL TUBB8P1 TP53TG5 TUFMP1 GTF2IP13 PDCD11
WWP2 OR8B6P OR51A10P KLC1 HERC2P2 FOXR2 CTD-2134P3.2 TRIM11 WDR27 AC009014.3 RPL32P14 RP11-1415C14.3 NF1P6 WI2-88277B6.1 ACTBL2 TBX10 GOLGA2P11 SMG1P5 HMGXB3 NUTM2A GRAMD4P2 AC136616.1 URB1 RP11-345K9.3 SLFNL1
NF1P8 NPHP4 DMRTA1 RP11-848G14.5 AACSP1 SLC6A10P OGT POLM FAM27E3 RP11-536C10.26 SALL4P1 CLK3 ANKRD30A CENPIP1 COL19A1 C20orf204 DNM1 SORCS1 NSUN5P1 LA16C-3G11.7 MS4A13 ZNF646 FAR2P4 TRRAP AC104057.1
MAPK8IP3 NUTM2D SLC5A3 AC104073.1 OR8B1P PPFIBP1 INTS1 TAS2R3 RGPD2 EPHA3 INTS4 POLR2J2 INTS3 AL589743.1 JMJD4 KCNV2 GRM8 ACP6 PRKDC RP11-454P7.3 EYA4 RP11-667F9.1 DBNL OR51B5 COL9A3
PCDHA6 CLPSL1 SLC25A24P1 VENTXP3 RAC1P9 RP11-124L9.2 SNX18P12 ITGB3 INTS4P2 DPH7 CSPG4 GRAMD1B TRMT1 PLXNB3 OR13G1 NUDT8 STAG3 CCNL2 RP11-378I6.2 MAN2C1 ZFYVE27 OR51K1P TMTC2 SLC9A8 ABCC6P1
DIDO1 TFAP2B TEPSIN DNHD1 PKD1P6 BMS1P22 NBPF4 PIGG MAVS BIRC6 MOCOS AP000705.6 PDPR ZNF783 ATAD3B SUGP2 MRPS25 OR8B9P ZFTRAF1 PPP1R16A AC002075.3 USP19 RP13-146A14.1 RHPN1 FP325317.1
NIT1 RPTOR CHD4 OR8G5 SLC35H1 SLC34A3 AC000362.1 NOP9 INTS4P1 SNAPC4 RP11-366M4.14 HERC2 AL356585.1 AL356585.2 OR8Q1P RP11-378I6.3 MICAL3 WDR4 TNPO2 SLITRK5 RP11-236F9.2 ERBB3 AC241585.1 UQCC1 CCAR2
SKIC2 RBM15 GOLGA8A PGS1 FBXO41 ARMC5 FBF1 HOXB4 RP11-1023L17.2 DHRS11 ZFP41 AGMO BMS1P13 RP11-381O7.3 YJEFN3 AC012512.1 TRAPPC9 NOL6 HOXB6 NUTM2G PDE3A LENEP AC087499.5 CH17-38B12.4 RP11-22B23.1
SUCLG2P4 CYCSP6 STX16-NPEPL1 ACTL10 VPS4A MOV10 ACADVL CEP85 MAMDC4 RP11-746P2.3 AP5B1 CLUHP3 RP11-124L9.6 TYK2 ASXL1 CEP164 ZNF740 PHB1P13 LENG8 AKT2 LZTS2 HERC2P10 PRSS33 ZNF446 GCN1
